microRNA set: Hsp70 protein binding (GO:0030544)
Species: Homo sapiens
Database: miEAA, GO Annotations indirect mature

microRNAs (603):
hsa-miR-3646, hsa-miR-5697, hsa-miR-6890-5p, hsa-miR-221-3p, hsa-miR-3170, hsa-miR-6809-3p, hsa-miR-1202, hsa-miR-4646-3p, hsa-miR-548u, hsa-miR-26b-3p, hsa-miR-338-3p, hsa-miR-455-5p, hsa-miR-3922-3p, hsa-miR-6872-3p, hsa-miR-4255, hsa-miR-6812-5p, hsa-miR-3663-5p, hsa-miR-1233-5p, hsa-miR-548g-3p, hsa-miR-6720-3p, hsa-miR-649, hsa-miR-4789-5p, hsa-miR-6832-5p, hsa-miR-7157-5p, hsa-miR-6833-5p,
hsa-miR-548ah-5p, hsa-miR-1283, hsa-miR-15b-5p, hsa-miR-30a-5p, hsa-miR-573, hsa-miR-16-5p, hsa-miR-619-5p, hsa-miR-181b-5p, hsa-miR-548av-3p, hsa-miR-608, hsa-miR-190a-3p, hsa-miR-4764-5p, hsa-miR-4657, hsa-miR-8087, hsa-miR-152-5p, hsa-miR-4682, hsa-miR-7151-3p, hsa-miR-5589-5p, hsa-miR-3928-3p, hsa-miR-6771-3p, hsa-miR-3192-5p, hsa-miR-1302, hsa-miR-595, hsa-miR-6746-3p, hsa-miR-766-5p,
hsa-miR-142-3p, hsa-miR-3664-3p, hsa-miR-1470, hsa-miR-603, hsa-miR-98-5p, hsa-miR-103a-3p, hsa-miR-4262, hsa-miR-4677-5p, hsa-miR-373-3p, hsa-miR-6165, hsa-miR-3675-3p, hsa-miR-4722-5p, hsa-miR-106a-5p, hsa-miR-4768-3p, hsa-miR-219b-3p, hsa-miR-4677-3p, hsa-miR-6808-5p, hsa-miR-181a-5p, hsa-miR-6731-5p, hsa-miR-5589-3p, hsa-miR-6830-3p, hsa-miR-3692-5p, hsa-miR-4786-5p, hsa-miR-5193, hsa-miR-3147,
hsa-miR-200c-3p, hsa-miR-1343-3p, hsa-miR-503-5p, hsa-miR-6506-5p, hsa-miR-4700-3p, hsa-miR-335-5p, hsa-miR-515-3p, hsa-miR-378j, hsa-miR-302c-3p, hsa-miR-335-3p, hsa-miR-497-5p, hsa-miR-548ar-3p, hsa-miR-4306, hsa-miR-331-3p, hsa-miR-342-5p, hsa-miR-6788-5p, hsa-miR-8084, hsa-miR-5683, hsa-miR-6783-5p, hsa-miR-5008-3p, hsa-miR-888-3p, hsa-miR-548c-3p, hsa-miR-5006-5p, hsa-miR-3065-5p, hsa-miR-4746-3p,
hsa-miR-6780a-3p, hsa-miR-219a-1-3p, hsa-miR-548s, hsa-miR-552-3p, hsa-miR-921, hsa-miR-3140-3p, hsa-miR-548ao-3p, hsa-miR-124-3p, hsa-miR-20a-5p, hsa-miR-101-3p, hsa-miR-6833-3p, hsa-miR-4664-5p, hsa-miR-6873-3p, hsa-miR-4715-3p, hsa-miR-21-3p, hsa-miR-34b-3p, hsa-miR-411-5p, hsa-miR-186-3p, hsa-miR-7515, hsa-miR-6790-3p, hsa-miR-6837-3p, hsa-miR-17-5p, hsa-miR-345-5p, hsa-miR-661, hsa-miR-5684,
hsa-miR-5006-3p, hsa-miR-4644, hsa-miR-3116, hsa-miR-6791-3p, hsa-miR-30c-1-3p, hsa-miR-6733-5p, hsa-miR-6807-5p, hsa-miR-6783-3p, hsa-miR-19b-3p, hsa-miR-1827, hsa-miR-892c-3p, hsa-miR-6730-3p, hsa-miR-19a-3p, hsa-miR-6884-3p, hsa-miR-1268a, hsa-miR-526b-3p, hsa-miR-6838-5p, hsa-miR-6884-5p, hsa-miR-4698, hsa-miR-3689b-5p, hsa-miR-1224-3p, hsa-miR-877-3p, hsa-miR-670-3p, hsa-miR-23a-3p, hsa-miR-6799-5p,
hsa-miR-490-3p, hsa-miR-4687-3p, hsa-miR-655-3p, hsa-miR-3199, hsa-miR-4752, hsa-miR-6756-3p, hsa-miR-4320, hsa-miR-371b-3p, hsa-miR-6889-3p, hsa-miR-640, hsa-miR-548e-5p, hsa-miR-3689a-5p, hsa-miR-7158-3p, hsa-miR-6831-3p, hsa-miR-1265, hsa-miR-4794, hsa-miR-484, hsa-miR-6858-5p, hsa-miR-3915, hsa-miR-4768-5p, hsa-miR-203b-3p, hsa-miR-1238-3p, hsa-miR-215-5p, hsa-miR-4276, hsa-miR-656-3p,
hsa-miR-7161-5p, hsa-miR-221-5p, hsa-miR-3149, hsa-miR-520d-3p, hsa-miR-6722-3p, hsa-miR-4676-3p, hsa-miR-193b-3p, hsa-miR-4781-5p, hsa-miR-6869-5p, hsa-miR-330-3p, hsa-miR-5691, hsa-miR-93-5p, hsa-miR-548v, hsa-miR-128-3p, hsa-miR-155-5p, hsa-miR-488-5p, hsa-miR-3689f, hsa-miR-7113-3p, hsa-miR-4321, hsa-miR-512-3p, hsa-miR-371a-3p, hsa-miR-6891-5p, hsa-miR-526b-5p, hsa-miR-3152-3p, hsa-miR-4711-3p,
hsa-miR-512-5p, hsa-miR-3150b-3p, hsa-miR-6749-3p, hsa-miR-365b-3p, hsa-miR-4738-3p, hsa-miR-3652, hsa-miR-3934-5p, hsa-miR-539-5p, hsa-miR-132-3p, hsa-miR-296-3p, hsa-miR-632, hsa-miR-519d-3p, hsa-miR-4317, hsa-miR-6507-5p, hsa-miR-1910-5p, hsa-miR-4680-5p, hsa-miR-519c-3p, hsa-miR-106b-3p, hsa-miR-6855-5p, hsa-miR-485-5p, hsa-miR-3972, hsa-miR-493-5p, hsa-miR-34a-5p, hsa-miR-6769b-5p, hsa-miR-6785-5p,
hsa-miR-4666b, hsa-miR-7110-3p, hsa-miR-4424, hsa-miR-6737-5p, hsa-miR-185-5p, hsa-miR-654-5p, hsa-miR-449b-5p, hsa-miR-588, hsa-miR-4668-5p, hsa-miR-6817-3p, hsa-miR-506-5p, hsa-miR-6881-3p, hsa-miR-4781-3p, hsa-miR-6072, hsa-miR-645, hsa-miR-4653-3p, hsa-miR-5581-3p, hsa-miR-585-3p, hsa-let-7g-3p, hsa-miR-5089-3p, hsa-miR-4430, hsa-miR-3115, hsa-miR-3191-5p, hsa-miR-6730-5p, hsa-miR-4667-3p,
hsa-miR-374c-5p, hsa-miR-216b-3p, hsa-miR-3187-3p, hsa-miR-4516, hsa-miR-3127-3p, hsa-miR-6805-3p, hsa-miR-187-5p, hsa-miR-183-5p, hsa-miR-375-3p, hsa-miR-455-3p, hsa-miR-6737-3p, hsa-miR-4709-3p, hsa-miR-935, hsa-miR-5010-3p, hsa-miR-1199-5p, hsa-miR-6504-3p, hsa-miR-4695-5p, hsa-miR-6728-3p, hsa-miR-4436a, hsa-miR-376c-3p, hsa-miR-6739-5p, hsa-miR-6510-5p, hsa-miR-6735-3p, hsa-miR-1225-3p, hsa-miR-4651,
hsa-miR-7977, hsa-miR-6771-5p, hsa-miR-195-5p, hsa-miR-590-3p, hsa-miR-488-3p, hsa-miR-7-5p, hsa-miR-6778-5p, hsa-miR-511-5p, hsa-miR-320c, hsa-miR-1227-3p, hsa-miR-148b-3p, hsa-miR-4485-5p, hsa-miR-7160-5p, hsa-miR-6073, hsa-miR-106b-5p, hsa-miR-150-5p, hsa-miR-665, hsa-miR-875-3p, hsa-miR-145-3p, hsa-miR-4755-3p, hsa-miR-1178-3p, hsa-miR-3190-3p, hsa-miR-107, hsa-miR-3605-5p, hsa-miR-489-3p,
hsa-miR-3202, hsa-miR-3159, hsa-miR-452-5p, hsa-miR-378a-5p, hsa-miR-451b, hsa-miR-4795-5p, hsa-miR-610, hsa-miR-3613-3p, hsa-miR-4433a-3p, hsa-miR-451a, hsa-miR-92b-3p, hsa-miR-4635, hsa-miR-4438, hsa-miR-6829-3p, hsa-miR-615-3p, hsa-miR-6887-3p, hsa-miR-192-3p, hsa-miR-181d-5p, hsa-miR-660-3p, hsa-miR-6769a-3p, hsa-miR-548az-3p, hsa-miR-3622b-5p, hsa-miR-5190, hsa-miR-496, hsa-miR-4288,
hsa-miR-6769a-5p, hsa-miR-153-3p, hsa-miR-3616-5p, hsa-miR-4689, hsa-miR-1180-3p, hsa-miR-3908, hsa-let-7b-5p, hsa-miR-6746-5p, hsa-miR-5582-5p, hsa-miR-200b-3p, hsa-miR-4446-5p, hsa-miR-510-3p, hsa-miR-5192, hsa-miR-106a-3p, hsa-miR-320b, hsa-miR-1231, hsa-miR-520b-3p, hsa-miR-8085, hsa-miR-4310, hsa-miR-4531, hsa-miR-548au-3p, hsa-miR-3913-3p, hsa-miR-4324, hsa-miR-4284, hsa-miR-193b-5p,
hsa-miR-1268b, hsa-miR-4425, hsa-miR-450b-5p, hsa-miR-372-3p, hsa-miR-764, hsa-miR-3671, hsa-miR-3074-5p, hsa-miR-3926, hsa-miR-6819-5p, hsa-miR-6750-3p, hsa-miR-30c-5p, hsa-miR-6758-5p, hsa-miR-675-5p, hsa-miR-223-5p, hsa-miR-6835-3p, hsa-miR-4524b-5p, hsa-miR-519e-3p, hsa-miR-199b-3p, hsa-miR-3176, hsa-miR-7157-3p, hsa-miR-1279, hsa-miR-6513-5p, hsa-miR-6788-3p, hsa-miR-592, hsa-miR-3689b-3p,
hsa-miR-1273h-5p, hsa-miR-6818-5p, hsa-miR-5089-5p, hsa-miR-6780a-5p, hsa-miR-664a-5p, hsa-miR-873-5p, hsa-miR-4772-3p, hsa-miR-1909-3p, hsa-miR-450a-1-3p, hsa-miR-5000-3p, hsa-miR-5093, hsa-miR-3609, hsa-miR-4524a-5p, hsa-miR-4701-5p, hsa-miR-7106-5p, hsa-miR-449a, hsa-miR-1226-3p, hsa-miR-520a-3p, hsa-miR-520c-3p, hsa-miR-4478, hsa-miR-1234-3p, hsa-miR-3173-3p, hsa-miR-92a-3p, hsa-miR-15a-5p, hsa-miR-650,
hsa-miR-302a-5p, hsa-miR-1297, hsa-miR-143-5p, hsa-miR-30e-5p, hsa-miR-192-5p, hsa-miR-510-5p, hsa-miR-1277-5p, hsa-miR-3714, hsa-miR-122-5p, hsa-miR-5690, hsa-miR-1184, hsa-miR-4517, hsa-miR-6856-5p, hsa-miR-3174, hsa-miR-544b, hsa-miR-5703, hsa-miR-6747-5p, hsa-miR-3929, hsa-miR-1291, hsa-miR-155-3p, hsa-miR-4728-5p, hsa-miR-4769-5p, hsa-miR-3689c, hsa-miR-887-5p, hsa-miR-574-5p,
hsa-miR-1200, hsa-miR-501-5p, hsa-miR-3190-5p, hsa-miR-4298, hsa-miR-607, hsa-miR-6794-3p, hsa-miR-3120-3p, hsa-miR-30c-2-3p, hsa-miR-3120-5p, hsa-let-7e-5p, hsa-miR-324-3p, hsa-miR-4716-5p, hsa-miR-4434, hsa-miR-10a-5p, hsa-miR-3185, hsa-miR-216b-5p, hsa-miR-182-5p, hsa-miR-302e, hsa-miR-4477a, hsa-miR-644a, hsa-miR-1284, hsa-miR-141-5p, hsa-miR-4707-3p, hsa-miR-302f, hsa-miR-6878-5p,
hsa-miR-642a-5p, hsa-miR-3913-5p, hsa-miR-6069, hsa-miR-520e-3p, hsa-miR-6839-5p, hsa-miR-6717-5p, hsa-miR-5001-3p, hsa-miR-483-5p, hsa-miR-4476, hsa-miR-1303, hsa-miR-383-3p, hsa-miR-4731-5p, hsa-miR-7152-5p, hsa-miR-122b-3p, hsa-miR-337-3p, hsa-miR-7847-3p, hsa-miR-639, hsa-miR-199a-5p, hsa-miR-6867-5p, hsa-miR-147a, hsa-miR-571, hsa-miR-582-5p, hsa-miR-4662b, hsa-miR-1287-5p, hsa-miR-7107-5p,
hsa-miR-4647, hsa-miR-519b-3p, hsa-miR-6844, hsa-miR-1-3p, hsa-miR-6765-3p, hsa-miR-4668-3p, hsa-miR-4282, hsa-miR-429, hsa-miR-3689a-3p, hsa-miR-8052, hsa-miR-4539, hsa-miR-3664-5p, hsa-miR-646, hsa-miR-4755-5p, hsa-miR-1306-5p, hsa-miR-302d-3p, hsa-miR-6131, hsa-miR-3153, hsa-miR-3689e, hsa-miR-4690-3p, hsa-miR-6751-3p, hsa-miR-186-5p, hsa-miR-24-3p, hsa-miR-6888-3p, hsa-miR-508-5p,
hsa-miR-218-5p, hsa-miR-1233-3p, hsa-miR-4426, hsa-miR-32-5p, hsa-miR-4740-3p, hsa-miR-30d-5p, hsa-miR-8073, hsa-miR-6078, hsa-miR-562, hsa-miR-22-5p, hsa-miR-548a-3p, hsa-miR-205-5p, hsa-miR-3943, hsa-miR-548m, hsa-miR-520h, hsa-miR-26b-5p, hsa-miR-365a-3p, hsa-miR-199a-3p, hsa-miR-4263, hsa-miR-149-3p, hsa-miR-4435, hsa-miR-4684-5p, hsa-miR-30e-3p, hsa-miR-181c-5p, hsa-miR-4491,
hsa-miR-30b-5p, hsa-miR-6883-5p, hsa-miR-21-5p, hsa-miR-34c-5p, hsa-miR-4649-3p, hsa-miR-6776-3p, hsa-miR-4302, hsa-miR-1298-5p, hsa-miR-4633-5p, hsa-miR-3194-3p, hsa-miR-940, hsa-miR-6512-5p, hsa-miR-26a-5p, hsa-miR-365a-5p, hsa-miR-548f-3p, hsa-miR-20b-5p, hsa-miR-5685, hsa-miR-3614-3p, hsa-miR-4679, hsa-miR-302b-3p, hsa-let-7a-5p, hsa-miR-744-5p, hsa-miR-6778-3p, hsa-miR-4775, hsa-miR-3122,
hsa-miR-2116-5p, hsa-miR-4654, hsa-miR-519a-3p, hsa-miR-4480, hsa-let-7a-2-3p, hsa-miR-5572, hsa-miR-6077, hsa-miR-6821-3p, hsa-miR-6779-5p, hsa-miR-4289, hsa-miR-365b-5p, hsa-miR-6893-5p, hsa-miR-1281, hsa-miR-3690, hsa-miR-4254, hsa-miR-3612, hsa-miR-5011-5p, hsa-miR-4465, hsa-miR-329-5p, hsa-miR-6758-3p, hsa-miR-222-3p, hsa-miR-8053, hsa-miR-5582-3p, hsa-miR-548e-3p, hsa-miR-4466,
hsa-miR-6891-3p, hsa-miR-30b-3p, hsa-miR-1913, hsa-miR-5007-3p, hsa-miR-424-5p, hsa-miR-4735-5p, hsa-miR-4796-3p, hsa-miR-3135b, hsa-miR-320a-3p, hsa-miR-520g-3p, hsa-miR-4784, hsa-miR-8063, hsa-miR-500a-5p, hsa-miR-4690-5p, hsa-miR-302a-3p, hsa-miR-5580-5p, hsa-miR-196b-3p, hsa-miR-4749-3p, hsa-miR-3129-5p, hsa-miR-541-3p, hsa-miR-6876-5p, hsa-miR-4294, hsa-miR-33b-3p, hsa-miR-18a-3p, hsa-miR-576-5p,
hsa-let-7c-3p, hsa-miR-125a-3p, hsa-miR-7159-5p
